GO term: positive regulation of heart rate by epinephrine
Species: Homo sapiens
Database: Gene Ontology annotations
Description: The process in which the secretion of epinephrine into the bloodstream or released from nerve endings increases the rate of heart muscle contraction.
Identifier: GO:0003065
Synonyms: adrenaline cardiac chronotropy; adrenaline regulation of the rate of heart muscle contraction; epinephrine cardiac chronotropy
Parent terms: is a regulation of heart rate by chemical signal; is a positive regulation of heart rate; part of positive regulation of heart rate by epinephrine-norepinephrine
Aspect: biological process
Evidence codes: ISS sequence or structural similarity

Genes annotated directly (1):
- TPM1 (tropomyosin 1): involved in, ISS PMID:17556658
